GO term: riboflavin kinase activity
Species: Schizosaccharomyces pombe
Database: Gene Ontology annotations
Description: Catalysis of the reaction: ATP + riboflavin = ADP + FMN + 2 H+.
Identifier: GO:0008531
Parent terms: is a kinase activity; is a phosphotransferase activity, alcohol group as acceptor
Aspect: molecular function
Evidence codes: IBA biological aspect of ancestor; IDA direct assay; IEA electronic annotation

Genes annotated directly (1):
- fmn1 (riboflavin kinase Fmn1): enables, IDA PMID:12595258; IEA; IBA
